# immunological synapse

Organism: Homo sapiens
Source: Gene Ontology annotations
Aspect: cellular component
Evidence codes: IBA biological aspect of ancestor; IDA direct assay; IEA electronic annotation; ISS sequence or structural similarity; TAS traceable author statement

An area of close contact between a lymphocyte (T-, B-, or natural killer cell) and a target cell formed through the clustering of particular signaling and adhesion molecules and their associated membrane rafts on both the lymphocyte and the target cell and facilitating activation of the lymphocyte, transfer of membrane from the target cell to the lymphocyte, and in some situations killing of the target cell through release of secretory granules and/or death-pathway ligand-receptor interaction.

Genes annotated directly (37):
- ALCAM (activated leukocyte cell adhesion molecule): located in, IDA PMID:15294938
- CACFD1 (calcium channel flower domain containing 1): is active in, IEA
- CD37 (CD37 molecule): located in, IDA PMID:21930792
- CD53 (CD53 molecule): located in, IDA PMID:21930792
- CD6 (CD6 molecule): located in, IDA PMID:15294938
- CD81 (CD81 molecule): located in, IDA PMID:21930792; IDA PMID:23858057
- CORO1A (coronin 1A): located in, IDA (part of natural killer cell) PMID:24760828; IEA
- CRACR2A (calcium release activated channel regulator 2A): located in, IDA PMID:27016526
- DLG1 (discs large MAGUK scaffold protein 1): located in, TAS PMID:19841189; IDA (part of T cell) PMID:20551903; IEA
- DUSP3 (dual specificity phosphatase 3): located in, IDA PMID:12447358
- EZR (ezrin): colocalizes with, IDA (part of T cell) PMID:17911601 | located in, IDA (part of T cell) PMID:20551903
- FYB2 (FYN binding protein 2): located in, IDA PMID:27335501
- GZMA (granzyme A): located in, TAS PMID:12524539
- GZMB (granzyme B): located in, TAS PMID:12524539
- HLA-DRA (major histocompatibility complex, class II, DR alpha): located in, IDA PMID:15322540; IDA PMID:29884618
- HLA-DRB1 (major histocompatibility complex, class II, DR beta 1): located in, IDA PMID:15322540; IDA PMID:29884618
- IL4I1 (interleukin 4 induced 1): located in, IDA PMID:28891065
- LAT (linker for activation of T cells): is active in, IBA | located in, IDA PMID:12646565; IEA
- LCK (LCK proto-oncogene, Src family tyrosine kinase): located in, IDA PMID:20007709
- LGALS3 (galectin 3): is active in, IBA | located in, IDA PMID:19706535
- MYH9 (myosin heavy chain 9): located in, IDA PMID:15064761; IEA
- NEDD9 (neural precursor cell expressed, developmentally down-regulated 9): located in, ISS
- PDCD6IP (programmed cell death 6 interacting protein): located in, IDA PMID:19706535
- PRF1 (perforin 1): is active in, ISS; IEA
- PRKAR1A (protein kinase cAMP-dependent type I regulatory subunit alpha): colocalizes with, IDA (part of T cell) PMID:17911601
- PTPRJ (protein tyrosine phosphatase receptor type J): located in, IDA PMID:12913111; IEA
- SCIMP (SLP adaptor and CSK interacting membrane protein): is active in, IBA | located in, IDA PMID:21930792; IEA
- SKAP1 (src kinase associated phosphoprotein 1): located in, IDA (part of T cell) PMID:12652296
- SNAP23 (synaptosome associated protein 23): is active in, IDA PMID:26771955
- SNX27 (sorting nexin 27): located in, IDA PMID:17644068
- SOCS6 (suppressor of cytokine signaling 6): located in, IDA PMID:20007709
- STOML2 (stomatin like 2): located in, IDA PMID:22623988
- STX11 (syntaxin 11): is active in, IDA PMID:24227526; IDA PMID:24910990; IDA PMID:26771955
- STX7 (syntaxin 7): located in, IDA PMID:21438968
- STXBP2 (syntaxin binding protein 2): is active in, IDA PMID:24910990
- VAMP8 (vesicle associated membrane protein 8): is active in, IDA PMID:26771955
- VAV3 (vav guanine nucleotide exchange factor 3): part of, IDA PMID:15708849

Genes annotated directly: located in, ISS; IEA (4):
CRTAM, SCRIB, NPTN, ATP2B1

Genes annotated directly: located in, IEA (12):
- ARHGDIA (Rho GDP dissociation inhibitor alpha)
- BCL10 (BCL10 immune signaling adaptor)
- CALHM6 (calcium homeostasis modulator family member 6)
- CARD11 (caspase recruitment domain family member 11)
- CD28 (CD28 molecule)
- CD3E (CD3 epsilon subunit of T-cell receptor complex)
- HAVCR2 (hepatitis A virus cellular receptor 2)
- ICAM1 (intercellular adhesion molecule 1)
- ITGAL (integrin subunit alpha L)
- PRKCQ (protein kinase C theta)
- RHOH (ras homolog family member H)
- ZAP70 (zeta chain of T cell receptor associated protein kinase 70)

Identifier: GO:0001772
Synonyms: supramolecular activation cluster
Parent terms: is a cellular anatomical structure; part of plasma membrane
